Organism: Homo sapiens
Source: GenCC gene-disease validity submissions

Genes (1):
- ZNF148 (zinc finger protein 148): strong (autosomal dominant, Labcorp Genetics (formerly Invitae)) PMID:617260 PMID:27964749; strong (autosomal dominant, PanelApp Australia) PMID:27964749; strong (autosomal dominant, G2P) PMID:37580113; supportive (autosomal dominant, Orphanet) PMID:27964749 PMID:36444493

Disease: global developmental delay, absent or hypoplastic corpus callosum, and dysmorphic facies
Identifier: MONDO:0014994
